SYNC (Homo sapiens): relations recorded in MSigDB transcription factor motif sets

SYNC has its expression controlled by ELF2; ETV4; MAZ; MYB; REPIN1; TCF12; TFAP4; VDR.